Organism: Homo sapiens
Source: ChEA3 tissue library, ovary
Content: genes co-expressed with the factor in samples of this tissue

Co-expressed genes (300):
MAML3, SUMO1P3, TGIF2, EIF4HP1, NCOA2, ZNF853, AMOT, IGSF9, MTCL2, TTYH1, ZHX2, ADGRG2, MEOX1, PPP1R13B, SPINT2, RPS20P22, ZNF503, RHEBP2, HPRT1P2, DYRK1B, HNRNPA3P6, RAB11FIP4, IGF2, EPS8L1, IFT57,
ZNF829, HS3ST6, KAT6B, SPON1, RP11-887P2.3, CLIC5, GRHL2, RP11-958J22.2, ADGRG1, SCNN1A, SPPL2A, AP000361.2, CXXC5, RPL36A-HNRNPH2, DENND2B, HIP1, MEX3A, DACH1, DCAF5, KIAA1217, TEAD2, ODAD1, STOX2, SOX17, SYK,
ZNF607, NOL4L, MT-ND6, PLEKHG2, MARVELD2, INO80C, FEM1AP1, SLC44A2, SBK1, AGBL5, ZNF793, MEMO1P3, AC114755.4, IRF2BPL, PRKCSH, PJA1, KRAS, DNMT3A, INAVA, KRASP1, LRATD1, RPL6P27, SPTBN2, EEF1A1P5, SPA17P1,
FOXJ1, PNMA8A, BICD1, SOX11, GDF6, RP11-329A14.2, MARCKSL1, PLXNB1, TAF2, NELFA, BCAM, ICOSLG, RERE, GABRA3, IGFBP5, RBM4B, RPL18AP3, BEX4, RP11-30K9.7, RP11-716A19.3, ITIH5, MAGED1, HID1, SETDB1, CST5,
MECOM, RP11-766F14.2, FAM124A, ZNF875, NHSL3, HOMER2, SMARCA5, RAI2, PLCE1, RP11-313E4.1, CTTNBP2, CTD-2122P11.1, SAMD15, LHX1, GPR173, GTF2IRD2, SAMD12, ZNF570, RREB1, ARNT2, RP11-278J20.2, CLDN6, HOXA4, ANGEL1, PCDHB9,
RGL3, EYA2, RP11-265G8.3, RBM38, ZNF595, TSPAN7, LRRTM1, BMP7, ACKR3, DLGAP4, NXN, CTD-2049O17.1, GRIN2A, AC104076.2, PLAGL2, TUBB4BP7, SLAMF7, RNF19BPY, SEPTIN4, CTC-512J14.7, MAGED4, RPLP0P11, SCD5, MTND4P12, RP11-429H5.1,
PPP1R14BP3, C2orf15, FCHSD2, YLPM1, CRABP2, CPXM1, OR2V1, EIF5P1, MSI1, HUNK, TRAM1, CFAP92, TAB3P1, PPL, RP3-406A7.1, KLHL14, RYR1, RPS4XP18, SVOP, PLEKHG1, TRIM56, CABLES2, UBE2NL, PLEKHB1, MFSD6L,
ZMYM3, ZNF566, DAB2IP, LST1, SOX13, HSPA8P5, ARHGEF17, DRC7, ACTG1P12, BCL9, MRPL50P2, ESRP1, EEF1A1P7, CACNG4, RGMA, TRIM26, C20orf204, OR7E12P, KIAA0040, SHROOM3, NCOA6, ZNF862, LRIG1, AC024592.12, SCARA3,
ZNF726, LMO4, RP11-481K9.4, ATP5PBP7, ZNF239, SAMD10, ZNF362, VGLL4, PAIP2B, UNC93B6, MYH14, KLF5, ST14, ZNF70, VANGL2, TGFB3, CAPN1, ZBTB7C, HTR3E, RP11-388B24.4, TRIB1, PPP1R2P5, CELSR2, ITPKC, TNNT3,
CD300LG, GPRASP1, ADAMTS15, GRIK4, ILDR1, RP5-961K14.2, FTO, DNAI7, PNKD, ZNF585B, FXYD6P1, SEMA4D, AC073091.2, RPL4P3, MDK, FNBP1, IGFBP2, CD300E, GSTM2, ABCD4, PLEKHA3, NEK5, SLC2A4, LRRTM4, LMO3,
MGC2752, AHDC1, INTS3, AC104651.2, ACRBP, RP11-104D3.2, SETP1, KAT5, ZNF483, SLCO3A1, ZNF843, IPO7P2, TMTC1, PPARGC1B, PHF8, RP11-458F8.3, AC005176.2, ARHGEF19, RPL21P6, ZNF397, PPP4R3C, RPL7P5, RP11-81M19.1, RP11-361A23.3, POLR2J4,
EPS15L1, TMEM231, RNF150, AC092835.2, WNK2, TMOD1, PDZD2, PKNOX2, NEO1, AC068137.13, NCR1, ENSAP1, PPP1R12BP1, RP11-253I19.4, AGAP13P, CCDC3, NCALD, GPR27, AC016716.1, RFX3, SAMD4B, RAX, CHERP, RPP14, CLDN3

Transcription factor: EMX2 (empty spiracles homeobox 2)
